# rRNA (pseudouridine) methyltransferase activity

Organism: Drosophila melanogaster
Source: Gene Ontology annotations
Aspect: molecular function
Evidence codes: IBA biological aspect of ancestor; IEA electronic annotation; ISS sequence or structural similarity

Catalysis of the transfer of a methyl group from S-adenosyl-L-methionine to a pseudouridine residue in an rRNA molecule.

Genes annotated directly (1):
- CG3527 (uncharacterized protein): enables, IEA; ISS; IBA

Identifier: GO:0070037
Parent terms: is a rRNA methyltransferase activity
